D-lactate dehydrogenase (cytochrome) activity
Gallus gallus, Gene Ontology annotations

Catalysis of the reaction: (R)-lactate + 2 [Fe(III)cytochrome c] = 2 [Fe(II)cytochrome c] + 2 H+ + pyruvate.

Identifier: GO:0004458
Synonyms: (R)-lactate:ferricytochrome-c 2-oxidoreductase activity
Parent terms: is a oxidoreductase activity, acting on the CH-OH group of donors, cytochrome as acceptor; is a D-lactate dehydrogenase activity
Aspect: molecular function
Evidence codes: IBA biological aspect of ancestor

Genes annotated directly (1):
- LDHD (lactate dehydrogenase D): enables, IBA
